# Ovarian epithelial cancer

Organism: Mus musculus
Source: miEAA, MNDR mature

microRNAs (1):
mmu-miR-302b-3p
